Transcription factor: DMRTC2 (DMRT like family C2)
Species: Homo sapiens
Database: ChEA3 tissue library, urinary
Content: genes co-expressed with the factor in samples of this tissue

Co-expressed genes (300):
KASH5, SRRM4, RP1-130L23.1, TREML2, RP11-814E24.1, PLA2G7, AL138479.3, CACNG2, RP11-12A20.7, SEPTIN7P8, RP3-393P12.1, IRAK1BP1, OR7A17, FAM120C, CACNG3, KCNJ5, CHRNA2, BORCS8, NDUFB5P1, CTD-2269E23.2, GFRAL, FLT1P1, CCN5, RPL35P8, LST1,
HNRNPH1P3, VEZF1P1, KCNK10, THAP12P9, ARL2BPP2, RP11-395B20.2, RP11-411B10.5, HNRNPA1P64, CALM2P2, BIRC8, RP11-529G21.3, POTEJ, MSNP1, AC005077.7, WASF4P, CD300E, RPL23AP66, RP5-972B16.2, ACTG1P21, PLEKHA3P1, RPH3A, SMIM21, AC005795.1, RP11-1217F2.1, RIOK3P1,
XTBD1P1, HLA-F, B3GNT2P1, OR7E162P, CTB-95D12.1, ACTG1P17, RP11-615I2.3, KRT8P5, BRAFP1, H3-5, GPX6, RP11-37J13.1, RAP1AP, RP11-96C23.12, CTD-2179L22.1, RP11-23F23.3, NPM1P52, RP11-386M24.4, FAM180B, DNAJB1P1, CTC-512J14.7, FAM216B, TUBB8, RP11-430C1.2, CD180,
OLA1P1, UBBP1, PRR13P4, AC069368.3, AL596220.1, RAP1BP1, RP11-274B18.3, RP11-32B5.1, RP11-548K12.2, ATP2B3, RP11-57K17.1, CDC27P2, CLIC4P1, R3HDM2P2, RP11-641A6.5, HNRNPA1P18, PTMAP2, CYLC2, ANP32BP3, DRC5, PAX4, RP11-492I2.1, NPM1P6, ACTBP11, SEPTIN7P7,
HNRNPA3P2, ERP29P1, KRT26, CLRN1, DHX9P1, CTA-714B7.4, KLHL32, CTNNA1P1, EIF5P1, NUCKS1P1, PSAPL1, ACTBL2, CFL1P4, AC104076.2, RP11-161H23.10, RP11-313E4.1, CLIC1P1, RANP3, RP11-157J24.1, RP11-638O6.1, DAZAP2P1, RPL7AP38, HSP90AB7P, RP11-343B5.1, RP6-218J18.2,
NUPR1, PRKXP1, SSX13P, GRK6P1, RNF19BPY, RP11-157L3.11, VPS35P1, PTMAP8, AC002056.3, AC079248.1, HNRNPA3P15, RP11-329A14.2, ACTR3P3, RBMXP4, RP11-78H18.2, DNAJA1P5, CACNA1F, RPS4XP3, RP4-803A2.1, RP11-178L8.1, HLA-DRB8, CAP1P2, RP11-676M6.1, TUBB8P9, RP4-791C19.1,
HSP90B2P, AC006028.11, RPL36AP6, RP11-124D2.7, AC108039.1, RPS4XP10, HMGA1P6, AC017079.3, RPSAP28, AC012066.1, HNRNPA3P1, RP11-129H15.4, MYL6P2, DDX10P2, AC009413.2, RP11-759L5.2, AC013470.6, RP11-585F1.8, RP11-697N18.1, SDC4P, RP11-746M1.8, DMRTC1, RP3-323K23.3, RP11-379K17.2, SSX2B,
RP11-341D18.6, POTEKP, HSP90AA6P, RP11-572M11.2, RP11-1109M24.13, RPLP1P11, NPM1P43, UBBP3, HSP90AB6P, HNRNPA1P43, PTP4A1P2, UBBP4, CYCSP29, PFN1P11, AC009263.2, HNRNPA1P46, SUPT20HL2, RP11-314A15.2, RP11-407P2.1, RP13-75G22.1, CLUHP6, EEF1A1P7, RPSAP31, IPO7P2, RPL17P51,
EEF1A1P27, RP11-295H24.3, RP11-334L9.1, PTMAP1, RP11-368M16.6, BMPR1AP1, RP11-490K7.1, AC113404.1, ZNF233, RP11-110J1.2, GLDCP1, AC068137.13, RP1-182O16.1, RP3-406A7.3, RP11-471J7.1, ST13P18, RP11-538P18.1, RP11-446E9.1, RPS8P3, RP11-666O2.5, RP1-146I3.1, C10orf53, NPM1P49, ACTG1P9, MTRNR2L13,
CDV3P1, EEF1GP3, CTBP2P7, RPS4XP17, SNRPCP8, PTBP1P, DYNLL1P3, EEF1B2P2, STK24P1, ABCD1P5, RPL21P13, RP11-416L21.2, PFN1P10, PTGES3P1, RP11-347H15.2, ANP32AP1, RP11-396C23.3, AC114755.4, RPL21P6, PPP1R12BP1, DMRTC1B, CTD-2122P11.1, CALM2P3, RPL18P13, TUBB8P6,
AC099535.4, PFN1P1, RPS23P7, PSAT1P2, RP11-185N2.1, CTB-85P21.1, PGAM1P2, GS1-388B5.1, ALDOAP2, BTBD10P1, RPS4XP21, RPL10P1, RP3-432I18.1, CTC-756D1.1, RP11-438L7.3, RP11-123M21.2, NF1P3, CNN2P10, PABPC1P10, RP11-388B24.4, RPL10L, PPATP1, COP1P1, PDIA3P1, RP11-106D4.3,
RPS7P11, RP5-837J1.1, RPL4P3, RP11-166J22.1, RP11-154D3.1, BRWD1P2, FAM9A, AGGF1P8, RPL35P5, NTRK1, RPL5P29, TMED10P1, RP11-147K6.2, KCNA4, MTND5P10, RP11-229A12.2, RP11-126D17.1, PPP2R2DP1, RP5-1068B5.1, RP11-385M4.2, RPL7P5, RP11-514O12.4, YWHAQP7, SDAD1P2, RP11-92C4.4
